Organism: Xenopus tropicalis
Source: Alliance of Genome Resources disease annotations
Evidence codes: IEA electronic annotation

Associated genes (3):
- man2a1 (mannosidase, alpha, class 2A, member 1): implicated via orthology, IEA based on Man2a1 (Mmu)
- diaph3 (diaphanous related formin 3): implicated via orthology, IEA based on Diaph3 (Mmu)
- cdan1 (codanin 1): implicated via orthology, IEA based on CDAN1 (Hsa)

Further genes annotated to more specific terms (7):
- lpin2 (lipin 2)
- cdin1 (CDAN1 interacting nuclease 1)
- racgap1 (Rac GTPase activating protein 1)
- LOC101734132 (Krueppel-like factor 1)
- kif23 (kinesin family member 23)
- sec23b (Sec23 homolog B, COPII coat complex component)
- sec23a (Sec23 homolog A, COPII coat complex component)

Disease: congenital dyserythropoietic anemia
A congenital hemolytic anemia characterized by ineffective erythropoiesis, and resulting from a decrease in the number of red blood cells (RBCs) in the body and a less than normal quantity of hemoglobin in the blood.
Identifier: DOID:1338
Synonyms: Congenital Dyserythropoietic Anemias; congenital dyshaematopoietic anaemia
Parent terms: is a congenital hemolytic anemia
Child terms with annotated genes: congenital dyserythropoietic anemia type IIIb (1); congenital dyserythropoietic anemia type IVb (1); Majeed syndrome (1); congenital dyserythropoietic anemia type I (2); congenital dyserythropoietic anemia type IIIa (1); congenital dyserythropoietic anemia type IVa (1); congenital dyserythropoietic anemia type II (2)
